PMC3227667__F3
Homo sapiens, Harmonizome dataset PFOCR Pathway Figure Associations 2024

Genetic Signature of Spina Bifida Risk from Pathway-Informed Comprehensive Gene-Variant Analysis (Pathway Figure Optical Character Recognition, )

Study: PMC3227667
Link: https://pfocr.wikipathways.org/figures/PMC3227667__F3.html
Set type: pathway
Association: protein-pathway associations extracted from figures in published literature
Measurement: association by literature curation

Genes (14):
- ALDH1L1 (aldehyde dehydrogenase 1 family member L1)
- ALDH1L2 (aldehyde dehydrogenase 1 family member L2)
- AMT (aminomethyltransferase)
- ATIC (5-aminoimidazole-4-carboxamide ribonucleotide formyltransferase/IMP cyclohydrolase)
- DHFR (dihydrofolate reductase)
- DMGDH (dimethylglycine dehydrogenase)
- GART (phosphoribosylglycinamide formyltransferase, phosphoribosylglycinamide synthetase, phosphoribosylaminoimidazole synthetase)
- MTFMT (mitochondrial methionyl-tRNA formyltransferase)
- MTHFD1 (methylenetetrahydrofolate dehydrogenase, cyclohydrolase and formyltetrahydrofolate synthetase 1)
- MTHFD1L (methylenetetrahydrofolate dehydrogenase (NADP+ dependent) 1 like)
- MTHFD2 (methylenetetrahydrofolate dehydrogenase (NADP+ dependent) 2, methenyltetrahydrofolate cyclohydrolase)
- SARDH (sarcosine dehydrogenase)
- SHMT1 (serine hydroxymethyltransferase 1)
- SHMT2 (serine hydroxymethyltransferase 2)
